KMM-1
Homo sapiens, Harmonizome dataset Klijn et al., Nat. Biotechnol., 2015 Cell Line Gene Expression Profiles

A immortal mouse cell line cell that has the characteristics: Human myeloma. Lambda- chain producing. (Cell Line Ontology, CLO_0050164)

Set type: cell line
Association: gene-cell line associations by differential expression of gene across cell lines
Measurement: gene expression by RNA-seq

High expression (1639):
ZNF596, CSTF3, ZNF154, CRY2, ZNF833P, IFTAP, MALT1, LOC730101, ABCF1, CCDC73, ADM5, SUV39H2, STEEP1, API5, HELLS, TRDMT1, HROB, ZNF233, GUSBP2, DNAJC1, DOCK4, IMMP1L, DNAJC24, ARL14EP, TEFM,
PRMT5-AS1, LINC00997, RALY, MCM10, PRMT5, ZNF587B, WNT10B, TEX14, BMS1P20, UTP3, ELP4, NOP58, CDV3, GEMIN7, IKBKE, PRMT1, PPP1R12A, RBM23, PRKD2, ZNF112, ESCO1, AARSD1, H1-2, SYMPK, CWF19L1,
ZNF234, NRM, COMMD3-BMI1, CELF1, NDUFS3, CKAP5, LIG3, NSMCE4A, COMMD3, SLC26A5, DUSP5, PPP5C, MIR877, MCMBP, PRR3, NUCLEOLIN, COPS7B, MTCH2, SDAD1, RUFY3, BLOC1S5-TXNDC5, PDK1, DHX16, GOLGA6L5P, ZNF235,
SNRPC, EDC4, TAF3, ZNF155, KIN, IKBKE-AS1, R3HCC1, SMC3, ZNF211, ZNF30, HMGN5, SESN1, ZNF222, MIR4292, PKD1L1, PROSER2-AS1, KIAA1217, PKP2, CNOT9, POFUT3, CCND3, ZNF830, POLR1HASP, LOC100506071, UAP1,
M1AP, ZBTB40, ABT1, WDR12, LOC646762, NKRF, SEC23IP, ELL2, NR6A1, ACACB, PRMT7, UTP4, ORC2, CDC23, ZNF180, COCH, ZNF227, SCML2, TIMM21, ZNF530, CEP128, TTI1, C18ORF21, HAUS3, TTLL4,
MRPS18B, DNMT3B, ZNF225, ASNSD1, BCCIP, AXDND1, ATAD5, MMS19, TAF11, ZNF812P, KCNIP2-AS1, DENND2C, NAE1, ME2, PRKD3, BMI1, RPGRIP1, SNTA1, MDC1, CARNMT1, FBXO3, PIM2, LOC100335030, DDB1, GTF2H4,
MRPS5, PPP5D1P, SGO2, SLC25A41, LOC440300, PPP2R2A, ARFGAP2, PSME3, UPF2, SLC7A6, GOLGA2P7, CDYL, ZNF573, LOC642423, TERT, LTB, COX10, DHX38, SNORA5A, PDP2, CCDC13, H2AC7, H2BC8, SUPT6H, UTP6,
DNAJB7, NOL10, BARD1, AP1G1, DDX28, GPHN, ZNF671, NIF3L1, SLC7A6OS, TXNL4B, ABCA11P, YTHDC2, GTPBP4, HCG18, EFL1, H3C4, APBA1, LOC654841, FEN1, SPAG5, H2AC6, GCN1, H2BC12, TCERG1, ZNF45,
MAIP1, ZKSCAN8, CLP1, NEMP1, PAPOLA, H2BC5, EIF3M, POMGNT2, PPWD1, PTPMT1, AMBRA1, MSL2, SNORD67, QSER1, H2BC11, SNRK, CDC123, ZBTB33, KCNIP2, PRPSAP1, GTF2A1, ZNF23, C18orf54, ABRAXAS2, PUS7L,
RBM25, MED20, KIF14, TMX2, OTUD1, SACM1L, HSD17B8, POLE2, ZNF586, KBTBD4, BRAF, FZD3, SCAPER, FAM227B, LIN52, DDX19A, TIAL1, MNAT1, LRRC69, FHL1, TRAM2, CFAP96, CENPT, OGA, MB21D2,
N4BP2, NES, ZKSCAN3, RLIG1, GGN, FARS2, HUS1, SCARNA15, CHUK, ADCY10P1, MIR423, DNPEP, GALNT18, UBA2, GPHRA, PLA2G4C, ATG13, SDCBP2-AS1, PRRC2A, TRIM39-RPP21, EIF3A, CSNK2B, TBC1D17, E2F2, SNRPD2,
CTR9, KTN1-AS1, MBTPS1, BTAF1, RFESD, LOC100653061, BYSL, SMCHD1, HYCC2, PRIM1, POTEKP, SNORA5C, GPATCH8, ZNF304, TMEM208, PFDN6, MATR3, WDR33, FRMD6-AS1, MLLT3, LDHAL6A, ERAL1, CDCA5, TRMT5, AMPD1,
C10orf88, H2BC6, LIMD1, CAPRIN1, LOC399491, ZNF239, ZBED8, C6orf136, POLR1G, C6orf163, BTRC, CDCA2, NBPF8, ZNF417, LDHC, TRAF6, POLL, RAG2, PBX3, CUTC, SLC29A1, WDHD1, LIMD1-AS1, IST1, ZNF17,
RBM27, ZKSCAN8P1, FBXO16, MIR3934, DXO, ZNF551, DCLRE1C, USP37, TANGO6, ITGB1BP2, SUOX, DPF2, PDCD2L, DDX55, SLC25A20, TYW1, EDRF1, LOC100506136, ZNF226, MIR3651, UBA5, FXN, RAP1A, DNAJC7, IPO11,
SRPK2, LOC100093631, SHOX2, CORIN, BCS1L, TRIM39, H2AC11, LOC100134091, SNORA84, ZNF2, SS18L2, TSACC, CDK5RAP1, ZDHHC23, CTC1, PTPN2, DBF4, KDELR1, DDX18, FANCM, WDR48, ZNF322, CTCF, DHX9, POLR3F,
TXNDC5, DDX3X, NFIL3, LYG2, CLIC2, RELB, SFXN4, NUDT3, FASTKD1, CNTNAP1, HARBI1, POLN, CEP76, KIF20B, SUZ12, SLC38A5, ZNG1A, EML2-AS1, GNL3, TADA1, BAZ2A, GINS1, ZNF567, ESF1, GUSBP4,
PRRC2C, SEC61A2, MAPK13, CHAC2, SEPTIN7P2, XPNPEP1, ZNF271P, SNORD84, THOC1, H2BC17, BMP6, WDR97, PITPNB, SPDYE1, ENO3, ZNF142, ACTR5, MLH3, SNRPD1, MIR761, LOC143188, NDUFA1, NDUFA12, IGF2BP1, H4C8,
ZNF749, DTL, OXA1L, WDCP, FRMD6, KLHL11, NUDT5, IKZF5, NBPF10, LOC100134822, ZNF527, COPS3, BDP1, MLH1, UBE2Q2P1, FRG1BP, NUP160, RUNX1, TRMT44, SNORD20, RBBP8, G2E3, PRDM1, CLASP2, PHAX,
ANKRD31, WDR89, DEPDC1B, SPATS2, CDC25A, STX18-AS1, DUS2, TNRC6A, CHD4, CYB5R4, ZNF780A, PCBP1, LOC284009, POMK, LOC100128908, RRP8, LINC00294, MYADML2, MAP3K15, DPY19L2P3, LOC645513, ESR2, ABCE1, ZNF473, HIPK3,
ZNF776, STX18, FREY1, ZNF780B, ACVR2B, SF3B1, HNRNPA2B1, CHEK2, SEL1L, CABLES1, POLD2, PSMC3, ZNF416, VN1R1, ZNF230, PIK3C3, CYTH1, POTEF, PPAT, BUB3, POLI, DHX57, CPEB3, KANSL1, EML6,
ADSL, NOP14, ARMCX5, MIR4741, DHODH, GRSF1, SCARNA27, NHEJ1, PDHA1, PRPF19, ARF3, PRDX3, KDM3B, MANEA, ZNF134, ARFGEF2, ADAR, SSBP1, AFF1, ADAM22, CTDP1, ZNF592, ZBTB49, LOC399815, NOAZFP,
LOC100506014, SNORD62B, SEC22C, HAUS4, KIAA1586, NUFIP2, PIAS1, AMER1, DIS3L2, MPHOSPH10, SMG8, LOC100506596, CLPTM1, PSMD1, H2BC21, TASP1, DCAF4L1, EDEM3, USP2, TRA2B, DAXX, PARD6G-AS1, MIR4737, ZNF845, RAD51D,
LOC339666, CNOT1, ABCB7, BRD2, VRK1, FOCAD, MFSD8, OPA3, PSMD11, ZFP64, TMEM260, POLG2, ATRX, HSPA8, ISCA2, LOC642236, DDX17, NANP, RING1, SSBP2, BCOR, KCND1, PSMA3, TRAIP, DDN,
ZNF284, MBD2, TIMM8A, RAPSN, MYC, RBM17, GID4, FAM171A1, QRICH2, DCLRE1A, ZSWIM1, RPP21, ZNF576, SPARCL1, RTTN, CHML, NKAP, SNX15, TBC1D1, KMT2E, OVOL3, YY1AP1, ZNF559-ZNF177, CIMIP7, FERRY3,
FBXW4P1, PMS2P3, FANCI, ISCU, MLLT10, H2BC15, ZFP90, RPP38, MARK3, ACSBG2, ZNF420, NKAPP1, RBM39, KCTD3, FAM111B, PIGW, ARHGAP19-SLIT1, RAG1, ANP32E, ZXDB, CCR10, RNFT2, HSP90AB2P, DNAH6, SKIC2,
LOC100127974, CEP350, DEPDC4, RAE1, PIPSL, CASP10, TNPO3, COMMD9, SNORD14A, CEP83, SKA1, COX7B, TMEM266, CNOT6L, FTH1P3, ATP8B2, GPRASP3, FLACC1, TRAPPC8, LOC100507554, MIR3658, SLC38A9, CPSF7, USP49, MED6,
KLHL3, PIGA, NUTF2, GNL1, MTNAP1, MYBL2, ZNF207, DDX52, SMNDC1, TGFBR3, MIR4453, MIR4453HG, CSTPP1, PHAF1, LOC390806, TPM3P9, ZFP14, ACADSB, H2AC12, UBE2E1, MCCD1, HTR2B, ACIN1, HEATR5B, FAM186B,
AGTPBP1, SNORA41, LOC100147773, ZSCAN5B, ZNF544, APTR, SRSF1, MCM8, H2BC7, SWT1, ZNF571-AS1, NDUFB8, ATXN1L, ACTA1, RNF122, TASOR2, RASIP1, LSM11, TOMM40, VBP1, CYP2R1, H4C5, PALS2, TXNDC11, H1-4,
ZNF408, SEH1L, NOL8, DNAJC2, RAVER2, HSDL1, PLD6, MIR590, VARS1, PMS2P5, CCNT2-AS1, MED1, PHOSPHO2, NCOA5, AGAP6, DRC3, ERCC2, EIF1B, FAM151B, FAHD2CP, TPR, MFAP3, SPMIP4, LOC644656, SCOC-AS1,
PPP2R5E, ZGRF1, ZNF383, FAM161A, ANKDD1A, TXLNG, CEP83-DT, ZNF526, LOC400927, ZBTB11, HNRNPH1, CELF6, SNORA71C, HSPA14, MCTS2, LAS1L, XBP1, KNTC1, NELFCD, FAM204A, ZNF177, CNOT7, MIR4517, ARIH2, ANKHD1-EIF4EBP3,
STK4, RND2, TCAP, LOC344967, GPAT2, PPIP5K2, EHMT2, NDUFB3, ZC3H8, DDX11-AS1, EIF3K, SUB1, POLA1, DMXL2, ZSCAN5A, ANKHD1, EEF1E1-BLOC1S5, DST, METTL17, ZBTB38, SEC14L1, LHB, LSM2, SCFD1, ZNRD2,
SPDYE3, FCGBP, RPP30, ZCCHC4, TWNK, MAK16, S100A11, SHPRH, LINC00630, TADA2A, SMPD3, AFG3L1P, SF3B3, RIOK2, ZNRF2P2, PDHX, DHX29, TMPPE, REM2, RAB42, BLM, DNAAF1, TUBD1, ZSWIM3, TIGD1,
POLR2B, CEP162, ATL2, NBPF15, XYLB, ARRDC1-AS1, ATP5F1C, HSPE1, TOP3A, DDX1, FBXO38, SDHC, SMA4, UBA3, NEAT1, ITM2C, ZNF614, VPS52, DEPTOR, DMTF1, ZNF267, GOLGA7, LOC100288069, RNF113A, LY6G5B,
CCDC150, TRIM72, RAD51C, H2AC15, FOXO3, LOC100129924, ATP5MJ, MYO1H, SPATA24, MIR4750, ZNF518A, FNBP4, TENT5C, PPP1R11, NFATC3, SLF2, ZNF554, PTCD3, FLJ37201, SNORD14C, NUP54, ATP8B5P, C1D, TMEM168, PRPSAP2,
LOC728323, WDR74, HSPE1-MOB4, SERPINF1, ZNF460, MCIDAS, PIGN, ASIP, ZNF595, TAF9, COX15, ORMDL3, AGO1, CHD1L, ZNF546, CES3, GSTCD, CCDC181, PTOV1-AS1, ZNF844, HIF1AN, AGBL3, LRP4-AS1, CACUL1, TAF9B,
RASGRP4, ZC2HC1C, RBFA, LTN1, ZNF772, SLC35D4, BLOC1S2, TRIB1, FES, ARHGAP19, EEF1AKMT2, EIF2AK3, CORO6, DAP3, STRN4, FAM24B-CUZD1, TRUB1, PMS2P2, ZNF615, MRPS14, NUDT12, BCL2L12, HNRNPK, CHD1, IKZF4,
TOP1P1, RNF2, ZNF296, LEAP2, NLRC4, FNTA, MIEF1, CCT3, ARID2, CASP3, H2AC20, ZSCAN26, GAB1, ZNF589, ADNP2, SRPRB, ENO4, GPLD1, BTG2, CLUHP3, HNRNPA1P10, C17orf75, DLGAP5, TOMM20L, NUF2,
RALGAPB, NEDD1, SLBP, ZDHHC6, GCNA, RSPH4A, POM121, HNRNPU, VPS33A, RAC3, RPS10-NUDT3, RBM38, SNORD96A, GIN1, ZNF419, SNORA71B, SNORD19B, TSSK2, DCAF5, SNORA51, TMEM41A, UROS, HOMEZ, MIR17HG, AP5M1,
AGFG1, SNORA69, RCHY1, THUMPD3-AS1, GGNBP2, CTAGE7P, PPP6R3, KIF11, GTSE1-DT, SREK1IP1, GLDC, EIF2S1, MED12, ZNF217, TRAPPC2B, PIAS2, RNF157, RAD17, DDHD1, SREK1, RSKR, VAC14-AS1, PSMA2, BRCA1, FARSB,
DICER1, TRIM54, COG8, H4C16, PSMC2, POLR1H, ARF2P, LOC100129215, ZNF8, SH2B2, PHKA1, SNORD110, HERPUD1, CCDC43, COA1, SNORD56, ACRV1, PAQR6, ZNF281, LOC100505620, LYSMD3, CCT6A3P, MCM4, MSH6, INTS7,
GFM2, CYCS, FEM1B, AUH, LOC100291105, RNF125, ZNF404, NDUFA5, TUBB1, TUFM, FAM185A, GPATCH11, PCMTD2, KIFC1, GPR162, LOC100507258, CRNKL1, ELP1, MEF2D, PLEKHH3, DDX39A, SNORA71A, SNORD58A, SNORD17, SLF1,
ROCK1, ATOX1, SNHG21, PROCA1, FNDC8, LOC100506472, INO80D, SHOC2, CAVIN4, LOC100129216, CBY3, ATP6V0A1, CEP290, H2BC20P, BBIP1, SMG7, PIM1, SNORA60, HAUS5, NBPF12, MARS2, RNF8, ARL5B, LDHB, XPO4,
WDR75, ZFYVE26, LMAN1, PDCD4, DNAJC28, ZNF221, PGBD1, SPTB, ZNF718, PSMC6, SNORD27, WDR7, FBH1, MKI67, EZH1, SPCS1, PRIM2, SAMD4B, UTP15, TNFRSF10A-DT, RTCB, TTC21A, ZNG1F, THAP11, ZNHIT3,
SNORA56, RPN2, SSRP1, SLTM, LAMTOR3, ZNF571, MIR4721, BLOC1S5, CEP192, LRP4, RNMT, HMBOX1, ERVK3-1, RAB30, MTREX, SASS6, ERCC8, TTI2, ORC5, UBE2D3, EEF1E1, SRSF10, BLMH, GNAS, SNORD4A,
BUD23, GCNT7, SNORA20, POLR3B, HIRA, LOC100130428, NRF1, RORA, ODAD1, C3orf49, PPP3CC, PEX19, USP19, LOC100133331, MYBPC2, NBPF11, PMS2P4, SNORD1A, TIGD4, RFC4, ATF6, VAC14, SAMHD1, APOO, AP4S1,
R3HCC1L, RFWD3, FANCA, NUP205, SNORD51, H2BC4, FASTKD2, PRPF18, UFSP2, LOC100507462, GEMIN2, INTS12, DRG2, TTC28-AS1, FAM86FP, WDR37, ZNF79, ZNF354B, RNF157-AS1, PBX2, KIF22, ATP7A, TCP11L1, MAPRE1, POLR3C,
NOL11, CCDC66, PLEKHM3, RAMAC, ZNF519, NBEAL1, TPX2, CHMP7, LOC100506276, MRPS18C, TOMM6, TKTL1, ZBTB25, FKBP11, SNORD63, ATP5F1A, SLC16A14, MISO1, CASC3, TMCC3, TIMM9, NSUN6, CCNK, SAXO2, UCK2,
SNORA9, PRPS1, PLK4, RGS16, BFSP2, SLX4IP, ZNF22, ERAP1, KIAA1328, APOOL, YWHAEP1, TMOD4, HCG25, GPKOW, MRPS25, ZNF485, MIR4749, PTGDR2, ZSCAN9, C15orf40, DRC2, MIR943, USP15, SNORD19, PLEKHA8,
SEC11C, CWC25, ZNF121, ALKBH2, HPRT1, TRIM52, RGS2, ZNF566, IQGAP2, MGC16142, INPP4A, MARCHF3, PTOV1, LOC100507053, EIF5, KBTBD8, ZNF181, ZNF461, GPBP1, NPM3, ALMS1P1, DARS2, PASK, LARP4, GIGYF2,
IER3IP1, LY6G5C, LOC100506314, FKBPL, HDAC5, RECQL, CCDC117, ZNF24, ARID4A, GATAD2B, MRFAP1L1, SLC22A1, ZBTB11-AS1, GLT8D1, CDKN2C, SNORD14D, ARMC2, PTCD2, DAZAP1, UBE3D, AFMID, MIR647, ZNF641, ENTPD3-AS1, KLC3,
LEMD3, ZNF283, SLC35A4, LINC01347, MINDY3, PRKDC, OGT, ZC3H15, ERICH6, HCG11, ATG14, LOC100505951, PARP2, CCDC134, POLR2D, PPHLN1, MED25, EXOC5, PET117, VPS50, ARID3B, CA14, ANKAR, PARG, C1orf54,
OXSR1, PLAG1, R3HDM1, ZNF607, PES1, ZNF260, PIGH, ANAPC4, PRP4K, CCNI2, UBE2G1, NOSIP, POC5, NOB1, CRHR1, ZXDA, ZNF302, UBAP2L, AOC3, ELAC1, PI4KB, RNF216P1, CSTF1, EXOG, MTUS1,
SUZ12P1, NLE1, ZNF638, MALINC1, CARMIL2, ABCA5, FAM217B, H4C3, SH2D2A, LOC440028, STT3B, B9D1, CLEC4A, SUPT16H, NAA15, SNORD30, PHF21A, ZNF670, FAM184A, RIOK1, RPP14, DPH3, CCDC102B, ZNF224, CROCCP2,
PEX1, XRCC2, POLR2I, PCCB, FAHD2A, NCAPG, LINC02693, CHCHD2, DMC1, DENND10, POGZ, GGT1, ZNRD2-DT, ZNF547, SCARNA13, HMGA1, DRG1, C1QTNF3, RASL10B, MCL1, PDE6D, LRRC39, LOC100379224, NDUFA6-DT, COQ10A,
ZNF529, MIR4691, ZNF721, H2BC18, CENPE, SEC31A, SMC4, TMEFF1, THUMPD2, POLR2G, G3BP1, IFT80, TRMT61B, SAFB, CDC42SE2, LDAH, TSPAN7, CDC6, MIR4707, ZNF563, ZNF107, NVL, TMEM97, TAF1B, ZNF543,
WBP11P1, AKAP10, PHB2, MT-TM, SNORA75, PPIL2, COA3, FAM234B, DAPK1, CRBN, XPO5, BCAT2, MIR4271, PPP1R2B, SLC10A7, TEC, EXOSC1, PTER, MIR3916, WDR11, SF3B4, RBX1, HELB, SGTB, GSDMB,
UBN2, LYSMD4, H3P6, MCM3, NFX1, SPDYA, CS, NR1H3, MRPL32, IQCB1, ACTR8, LMOD1, SNORD58C, SNORD59A, GPATCH4, GLI1, BCL2L11, SEPHS1, LCMT1, SGO1, IDE, GHRL, GDPD1, HIC2, GTF3C3,
ABHD3, SNORD119, TMEM161B, TICRR, LOC100506473, QPCTL, SNORD26, SCAMP3, LYRM4, MIR3153, CRYGS, FAM114A2, JAG2, ZNF143, LOC100507346, ATP5MC1, LHX4-AS1, NAALADL1, RNF4, EMG1, NRAS, KIAA0040, RHOT1, MEI1, MIR4680,
WASH3P, ZNF136, GTF2H2C, BUB1, SNORD28, MAN2A1, FAM53A, ZNF273, MDN1, PPT2, DENND10P1, NFS1, SEC23B, CRSP8P, TTC17, ILF2, SRP19, SKIC3, ZNF616, NFYA, EPCIP-AS1, TEX10, MATCAP1, RBL1, CPSF4L,
NPL, FTX, GNG7, SAPCD1, PAICS, DDX56, LRRC28, TMEM167A, KIF4B, LOC100128164, VDAC3, KSR1, EIF3B, CBLN3, ATE1, TARS3, CCDC175, NOC3L, GTF2IRD2P1, ZNF329, KCNQ1OT1, NELFE, DACT3, SMCR8, TRAPPC6A,
METTL4, ZKSCAN4, LOC728743, KIF5A, PFKM, BTN2A2, TYW5, NPRL2, TMEM258, TNFAIP3, LRRC37B, HACL1, CATSPERD, ZSCAN22, ANKRD12, ZNF184, PRPF39, ANAPC1, RYR1, NLK, CCDC102A, ZNF574, GDF11, CCDC86, CUL3,
PLCD4, RSPH9, TRAPPC2L, DBP, ZNF138, FLAD1, NUP50, CREB1, NR2C1, SLC35B3, WDR19, VEZT, TRPM7, ZNF200, MAN1A1, SMAD4, NSUN5P2, TOPBP1, IDI2, PKD1L3, KLHDC4, FANCD2OS, ARG2, CCAR2, HOOK3,
TMC3, NAA25, TAOK1, SUPT5H, ATP5F1E, SPATA9, UBE2MP1, FLJ13224, UBE2A, PYGM, SIRT4, LOC100287329, WDR46, PPOX, LOC100507250, KIZ, FBL, BACH2, SPATA6L, LOC100294145, CPAP, CDKL5, YOD1, INTS9, THOC3,
QTRT2, PIK3R4, HMGN4, MIR4723, XRN2, RIOX2, ZBTB26, KLF13, C1orf21, GUF1, SLC25A45, KRABD2, PDE8B, PLAGL2, MTERF2, ZFTA, MED12L, SNORD59B, SEPSECS-DT, EID2B, RMC1, ELP2, PBRM1, ZNF397, PINX1,
ZNF852, BRD8, TMEM81, AOC2, DHX30, VOPP1, GON4L, DNAJA1, CCDC112, ZNF442, NDUFS1, ABHD18, ZNF550, SNORD36A, TNFRSF10C, TM2D3, PRDM2, NELFA, ERC1, CCER2, ERCC1, ING3, ZBTB39, ASPM, ZNF620,
USP16, RDH5, OGFOD1, MDH1, KHDC4, PNLDC1, LINC00933, NOP56, ANGEL2, TMCO1, PRCC, ZNF773, LOC100133315, UPRT
